CST5 (Homo sapiens): relations recorded in curated interaction databases

CST5 interacts with ARSB (BioGRID) [PMID 33961781]; ARSK (BioGRID) [PMID 33961781]; BCHE (BioGRID) [PMID 33961781]; BTBD1 (BioGRID) [PMID 33961781]; BTD (BioGRID) [PMID 33961781]; CRH (BioGRID) [PMID 33961781]; CTSH (BioGRID) [PMID 33961781]; CTSS (BioGRID/HPRD) [PMID 8083219]; ENDOG (BioGRID) [PMID 33961781]; FKBP15 (BioGRID) [PMID 33961781]; FRMD1 (IntAct/BioGRID) [PMID 28514442]; GDF15 (BioGRID) [PMID 33961781]; HBQ1 (BioGRID) [PMID 33961781]; HINT2 (BioGRID) [PMID 33961781]; HKDC1 (BioGRID) [PMID 33961781]; HS3ST1 (BioGRID) [PMID 33961781]; HSPA13 (BioGRID) [PMID 33961781]; IL20 (BioGRID) [PMID 33961781]; KIR2DS2 (IntAct/BioGRID) [PMID 28514442]; MCAM (BioGRID) [PMID 33961781]; PCK1 (BioGRID) [PMID 33961781]; PLEKHG6 (IntAct/BioGRID) [PMID 28514442]; PRKN (BioGRID) [PMID 35509820]; RCAN1 (IntAct/BioGRID) [PMID 28514442]; RHOBTB1 (IntAct/BioGRID) [PMID 28514442].
CST5 interacts with RPP25L (BioGRID) [PMID 33961781]; SIRT2 (BioGRID) [PMID 33961781]; SNRPF (IntAct/BioGRID) [PMID 28514442]; TENM3 (BioGRID) [PMID 33961781]; TIMM10 (BioGRID) [PMID 33961781]; TMEM67 (BioGRID) [PMID 33961781]; UBR3 (BioGRID) [PMID 33961781]; VWDE (BioGRID) [PMID 33961781]; ZER1 (BioGRID) [PMID 33961781]; ZNF491 (IntAct/BioGRID) [PMID 28514442].